# ZNF543 (zinc finger protein 543)

Organism: Homo sapiens
Source: ChEA3, GTEx co-expression library
Content: the 300 genes whose expression follows the factor's most closely across GTEx samples

Co-expressed genes (300):
ZNF416, TGS1, ZNF134, WAPL, ZNF805, PALB2, NUP153, AP4E1, ZW10, ZNF17, GTF3C4, ZNF256, PROKR1, ZNF16, SERBP1, CDC23, KRR1, ZNF264, RPA1, TAF4B, TEX10, NOL11, TSR1, KTN1-AS1, ZNF383,
ZNF573, C4orf36, NAA15, RAD23B, ZNF778, GTF3C3, ZNF770, GEMIN2, NFX1, RFX7, UBAP2, ZNF324B, UBR5, ESCO1, ZSCAN25, SPRTN, RIC1, ANAPC1, MOCS3, AFG2B, GEMIN5, HMGXB4, USP37, ZNF766, BMS1,
CSNK2A1, ABRAXAS2, RRM1, PARS2, LNPEP, ZNF35, NOM1, ZCCHC4, TBCCD1, SNW1, UTP15, EXOSC7, MCPH1, TRAPPC2B, USP7, SF3B3, TNPO3, RBM27, CDKAL1, STX17, ZNF398, WDR43, NUFIP1, POLR1B, FANCM,
SLC60A2, NOP14, TTC27, MED1, CDYL, KANSL2, NEDD1, CDK7, SPTY2D1, ZNF530, YME1L1, MTPAP, CEBPZ, POLR2D, SART3, SCAF11, ALKBH1, NAA35, ZNF550, NUP35, MED6, SHPRH, NUP37, BARD1, TWNK,
ZNF567, NAT10, KPNA6, GLE1, CDCA4, ALG10B, L2HGDH, MCM8, CSTF1, ZNF773, ARIH1, ABCF1, NUP205, WDR70, INO80, SMG1, CEP76, NOC3L, PARG, FASTKD2, CHAF1A, MGME1, MFAP1, WDR3, KLHL27,
ASXL2, MED13, DIS3, PDCD11, CLPX, GAPVD1, ZNF79, RPUSD2, NUDT19, ZBTB6, POLH, NSUN2, GSTCD, RPAP3, MTREX, FYTTD1, SLAIN2, OIP5, CCDC18, POLR2B, FBXO28, ZNF623, TRMT44, KLHL11, CBLL1,
UBE3C, PA2G4, DDX46, NCOA3, ZNF749, CRNKL1, KARS1, EIF1AD, ZNF180, DUSP11, ZNF45, RRP1B, GID4, ZBTB24, ZBTB35, CENPP, HSPA14, TOPBP1, EIF4G1, SMAD1, CENPL, UBL7-DT, ZNF304, MRM3, PSMD11,
DNAJC2, RIOK1, PRPF4, EIF2S1, ZNF84, ZNF619, NFATC3, ZBTB43, DR1, ZNF891, ATAD2B, WDR36, THRAP3, SHQ1, CUL4A, ZNF570, INTS2, AASDH, MYNN, EFL1, TTF2, PRPF40A, ABRAXAS1, MRM2, FHIP1A,
TFB1M, TRMT61B, FBXO48, AIRIM, TMEM202-AS1, ZFP64, ALG11, ZNF526, CHERP, ERCC4, CPSF2, SASS6, STYX, TMA16, NPAT, ZCCHC8, CCNT1, CEP350, SLC16A1-AS1, IPPK, MALT1, RSL1D1, LCORL, G3BP1, CDK12,
NUP88, UPF2, IDE, SCAF4, CEP20, PRPF18, PYROXD1, ZBED8L, TRMT5, ZC3H12C, PTCD1, GCN1, HEATR1, HECTD1, ALG10, TOX4, RINT1, MRE11, FAF1, GTPBP4, RBL1, GPR157, SMARCC1, NUP62, VRK2,
ZNF460, ZNF790, GTF2E1, YTHDF2, TIMM29, MRPL39, TAF5, RBM41, CCDC77, HELQ, YARS2, UBE3A, GPN1, ABCB7, EFTUD2, NAF1, DDX28, WDR20, PRMT5, UBAP2L, RNF168, COPG2, ZDHHC5, EIF3A, PUS7,
POLA1, RAD50, ZNF614, AQR, TLK2, HUWE1, GIGYF2, SMU1, CENPH, KDM5A, WDCP, SMG1P5, LINC02541, DHX8, URB2, ZNF584, ZSCAN22, DCUN1D5, NOL10, AFG2A, WBP11, CTDSPL2, ZRANB3, RPP38, ZNF800
